# Fanconi anemia complementation group J

Organism: Caenorhabditis elegans
Source: Alliance of Genome Resources disease annotations
Evidence codes: IEA electronic annotation

A Fanconi anemia that has material basis in homozygous or compound heterozygous mutation in the BRIP1 gene on chromosome 17q22.

Associated genes (1):
- dog-1 (Helicase ATP-binding domain-containing protein): implicated via orthology, IEA based on BRIP1 (Hsa)

Identifier: DOID:0111097
Synonyms: FANCJ
Parent terms: is a monogenic disease; is a Fanconi anemia
